DHR-1 domain
Homo sapiens, Harmonizome dataset InterPro Predicted Protein Domain Annotations

Link: https://www.ebi.ac.uk/interpro/entry/IPR027007
Set type: protein domain
Association: protein-protein domain associations by sequence similarity to domain signatures
Measurement: association by computational motif search

Genes (11):
- DOCK8 (dedicator of cytokinesis 8)
- DOCK3 (dedicator of cytokinesis 3)
- DOCK1 (dedicator of cytokinesis 1)
- DOCK10 (dedicator of cytokinesis 10)
- DOCK11 (dedicator of cytokinesis 11)
- DOCK2 (dedicator of cytokinesis 2)
- DOCK4 (dedicator of cytokinesis 4)
- DOCK9 (dedicator of cytokinesis 9)
- DOCK7 (dedicator of cytokinesis 7)
- DOCK5 (dedicator of cytokinesis 5)
- DOCK6 (dedicator of cytokinesis 6)
